Organism: Gallus gallus
Source: Gene Ontology annotations
Aspect: biological process
Evidence codes: IBA biological aspect of ancestor; IEA electronic annotation

Genes annotated directly (3):
- CARMIL1 (capping protein regulator and myosin 1 linker 1): involved in, IEA
- CRACD (capping protein inhibiting regulator of actin dynamics): involved in, IBA; IEA
- RLTPR (RGD motif, leucine rich repeats, tropomodulin domain and proline-rich containing): involved in, IEA

GO term: negative regulation of barbed-end actin filament capping
Any process that stops, prevents or reduces the frequency, rate or extent of barbed-end actin filament capping.
Identifier: GO:2000813
Synonyms: negative regulation of barbed-end actin capping activity; negative regulation of barbed-end F-actin capping activity; negative regulation of plus-end actin filament capping activity; negative regulation of plus-end F-actin capping activity
Parent terms: is a positive regulation of actin filament depolymerization; is a positive regulation of actin filament polymerization; is a negative regulation of cellular component organization; is a regulation of barbed-end actin filament capping
Regulates: negatively regulates barbed-end actin filament capping
